# ARNT2 (aryl hydrocarbon receptor nuclear translocator 2)

Organism: Homo sapiens
Source: ChEA3 tissue library, all tissues
Content: genes co-expressed with the factor in samples of this tissue

Co-expressed genes (300):
KIF5A B3GAT1 GNAO1 DLG4 CAMK2A KCNJ9 MAP1A KCNQ2 HPCAL4 GABBR1 CLIP3 DNM1 SLC22A17 BRSK1 KIF1A FAIM2 CADM3 ADGRB2 STX1B SNAP91 NCDN SYN2 SLC17A7 TPPP PDZD4
RAB6B SLC1A2 ASPNAT FBXL16 PSD PACSIN1 NCS1 PPP2R2C SYT11 NPTXR GRIN1 NRXN2 TMEM151B SNAP25 CPLX2 SYN1 ATP1A3 SPTBN4 PHYHIP SYP RPH3A SLC12A5 RIMS3 MAPK8IP1 FAM163B
STXBP1 APLP1 MAPK8IP2 RAB3A PNMA8B SEPTIN3 IDS BSN LGI3 VSNL1 SYT1 GPRC5B UNC13A FAM131B KIF3C SCAMP5 CHN1 NDRG2 KCNA2 OLFM1 ATP1B2 RUNDC3A LYNX1 SULT4A1 SLC6A17
PLEKHB1 AK5 MTURN NDRG4 PRKAR1B SLC8A2 GDI1 ATP2B2 CASKIN1 SNCB CA11 JPH3 SYNGR1 KCNJ10 ENC1 CHRM1 CTNND2 RAPGEF4 NAPB SEPTIN5 DLGAP1 CADM4 HCN2 MAPT TUBB4A
CEND1 RP5-1187M17.10 CHD5 NGEF PCDHGC5 TMEM59L SV2B JPH4 PIANP KCNJ4 SCD5 DIRAS1 SLC6A1 EPB41L1 PRRT2 THRA HPCA DIRAS2 CAMK2B CALM1 CPLX1 VAMP2 PHF24 CALM3 TMOD2
VXN APBB1 SNPH DOCK3 ATP1A2 ADAM11 GABRD RBFOX1 DNAJC6 ARHGEF4 SHC3 NYAP1 SV2A CORO2B LMTK3 AGAP2 MAPRE3 NCAM1 CACNG7 KIAA0513 FAM168A KCNH3 SCN2B CABP1 CCK
KCNT1 MTSS2 PAQR6 GAS7 DTNA SLC25A23 GALNT17 DCLK1 BRSK2 YWHAH KIF1B PNMA2 SRCIN1 NRGN CPNE6 ADORA1 CA10 RASGRF1 GRIN2A KCNC1 PCDHGC3 C14orf132 APBA2 KCNS1 ATP2B3
ATP9A KNDC1 GPR37L1 CNTNAP1 ABCA2 CSPG5 TTBK1 TSPAN7 PREPL STMN3 DDN IQSEC3 CAMK2N1 PALM ENO2 SLC6A7 HAPLN4 UNC5A ABAT SPARCL1 STX1A PTPN5 PSD2 TMEM151A NRCAM
NSG2 ANK2 TMEM130 ADCY1 RTN3 GABBR2 ATCAY NFASC CERS1 CLSTN3 MAP2 SEPTIN4 FEZ1 CDK5R2 NDFIP1 MGAT5B MBP PEX5L MAPK4 BMERB1 CACNG3 CHST1 CADM2 DAAM2 CTNNA2
AQP4 CLIP2 SYNPR ARHGEF25 APBA1 TAFA5 FXYD6 AGAP1 DCLK2 PPFIA3 KCNF1 PCSK1N ADGRL1 B4GAT1 BAALC SPTAN1 SERPINI1 SCN2A DLGAP3 MAP3K10 LRRC4B ARHGAP21 FGF1 PPFIA4 NLGN2
RAP1GAP GABRA1 ADAM22 KCNC2 PITPNM3 PRRT1 ATP6V0A1 ABR TEF ZNF365 CREG2 LONRF2 YWHAG KCNIP3 MAST1 KCNA1 CDH22 RBFOX3 ADCYAP1R1 ACSL6 CDK5R1 TMEM179 GABRG2 OPCML TRIM9
RAB3C WASF3 CAMKK2 REEP2 KBTBD11 DNAJB2 INSYN1 NMNAT2 MPPED1 SCRN1 GRIA2 TMEM235 GPM6B CALY CELF3 PTGDS ST8SIA3 CNTN1 OLFM2 SCN4B PAFAH1B1 TOM1L2 NPTX1 DRP2 GRIN2B
